Cell type: Astrocyte, Blood
Species: Homo sapiens
Database: CellMarker 2.0
Cell Ontology: CL:0000127
Papers: Identification of miRNA signature associated with BMP2 and chemosensitivity of TMZ in glioblastoma stem-like cells. Genes & diseases 2020 (PMID 32884997)
Tissue: Blood
Condition: normal

Marker genes (1):
- GFAP (glial fibrillary acidic protein): experiment (PMID 32884997)
